Organism: Homo sapiens
Source: Gene Ontology annotations
Aspect: molecular function
Evidence codes: IBA biological aspect of ancestor; IDA direct assay; IEA electronic annotation

Genes annotated directly (1):
- PNPT1: enables, IDA PMID:18083836; IEA; IBA

GO term: polyribonucleotide nucleotidyltransferase activity
Catalysis of the reaction: RNA(n+1) + phosphate = RNA(n) + a nucleoside diphosphate.
Identifier: GO:0004654
Parent terms: is a nucleotidyltransferase activity
